# dorsal closure (GO:0007391)

Organism: Drosophila melanogaster
Source: FlyEnrichr library GO Biological Process GeneRIF Predicted zscore
Set type: genes predicted for the term from their co-expression with genes already linked to it

Genes (77):
- 18w (18 wheeler)
- Ada2a (transcriptional Adaptor 2a)
- alpha-Spec (alpha Spectrin)
- aop (anterior open)
- arm (armadillo)
- babo (baboon)
- bowl (brother of odd with entrails limited)
- br (broad)
- Cad99C (Cadherin 99C)
- ci (cubitus interruptus)
- Cirl (Calcium-independent receptor for alpha-latrotoxin)
- cora (coracle)
- Dad (Daughters against dpp)
- Dark (Death-associated APAF1-related killer)
- DIP2 (DISCO Interacting Protein 2)
- disp (dispatched)
- dlp (dally-like)
- ds (dachsous)
- Dys (Dystrophin)
- ec (echinus)
- ed (echinoid)
- enok (enoki mushroom)
- Eph (Eph receptor tyrosine kinase)
- Ephrin (ephrin)
- esn (espinas)
- ex (expanded)
- Fas3 (Fasciclin 3)
- fj (four-jointed)
- fng (fringe)
- fra (frazzled)
- ft (fat)
- fz2 (frizzled 2)
- Gli (Gliotactin)
- heph (hephaestus)
- ihog (interference hedgehog)
- Inx2 (Innexin 2)
- Inx3 (Innexin 3)
- Itpr (Inositol 1,4,5,-trisphosphate receptor)
- Kdm2 (Lysine demethylase 2)
- kkv (krotzkopf verkehrt)
- kto (kohtalo)
- kug (kugelei)
- mav (maverick)
- msl-2 (male-specific lethal 2)
- N (Notch)
- Nipped-A (Nipped-A)
- Nrx-IV (Neurexin IV)
- Pcf11 (Pcf11 cleavage and polyadenylation factor subunit)
- PlexB (Plexin B)
- pod1 (pod1 coronin)
- Psi (P-element somatic inhibitor)
- ptc (patched)
- Ptp10D (Protein tyrosine phosphatase 10D)
- robo1 (roundabout 1)
- robo2 (roundabout 2)
- rols (rolling pebbles)
- sano (serrano)
- sas (stranded at second)
- scrib (scribble)
- sd (scalloped)
- Ser (Serrate)
- shn (schnurri)
- sinu (sinuous)
- Sos (Son of sevenless)
- Src42A (Src oncogene at 42A)
- tara (taranis)
- tkv (thickveins)
- Toll-7 (Toll-7)
- Tollo (tollo)
- mTor (mechanistic Target of rapamycin)
- tsh (teashirt)
- uif (uninflatable)
- vari (varicose)
- wg (wingless)
- wnd (wallenda)
- Wnt5 (Wnt oncogene analog 5)
- XNP (XNP)
